Phenotype: chemical compound accumulation: increased (inorganic phosphate)
Species: Saccharomyces cerevisiae S288C
Database: Saccharomyces Genome Database phenotype annotations
Parent terms: is a chemical compound accumulation: increased

Genes whose perturbation gives this phenotype (1):
- KCS1 (inositol polyphosphate kinase KCS1): null, classical genetics, free phosphate levels increased more than 3-fold in the null mutant PMID:42567923
